# PMC9092267-mmc2.xlsx-Down Regulated Genes FC 2-EnsemblID

Organism: Homo sapiens
Source: Enrichr library Rummagene signatures
Set type: gene sets mined from supplementary tables of open-access papers
Resource: https://rummagene.com/

Labelled down (1661):
STRA6 KLHL11 MAP3K20 SHANK3 RIMBP2 MYO3A SEPTIN10 PPP2R2C MED12L MYSM1 SPATA16 NIPSNAP3A LMO7 KIAA1549L NOL3 SV2B SULF2 SGK2 TSPAN11 SMARCD3 ARHGAP44 FRG2 ANKRD65 AMY2B MYH15
EFCAB6 RAB15 DAGLA MATCAP2 HS3ST1 KRTAP5-10 CLN8 PRODH ZBTB25 RILPL1 AXIN2 DGKH EMX1 SIGLEC5 CPLANE1 ATP6V0A2 ESPN GAS2L3 SLC35F3 TMEM91 NCAN LGALS12 LARP6 ISLR GOLGA4
EPAS1 MED13L ZNF703 SRGAP3 NFAM1 EIF1AX UGT2B28 ANO9 EML6 SOWAHC FILIP1 TAS2R50 ECM1 IRAK2 GPC5 TM4SF19 APP PLA2G4B THBS4 NDUFV2 PADI2 ENO2 EP300 FAM228B TCP11
CDKL5 PNMA2 USP2 SPTBN1 SRRM3 LRCOL1 OOEP SLC35D2 MBTD1 RAB11FIP1 FN1 PLD1 ATP2B4 LRRC75B EFNB3 SRRM2 KLK14 ARHGEF16 PVR PCDHGA5 ITGBL1 CDH1 HEY2 AFF4 SETD5
ERCC6 MYO1D LIPG PGA3 ZMAT3 FERMT1 ATP7B ILK TNNT3 SH3RF3 AOC3 SOS2 ABHD17C CRYL1 MDGA1 SLC5A6 PON2 NR3C1 AGAP1 FAM131B ASAH1 LPO LIFR SLC26A9 MMP24
ARRDC5 ZNF354B LDHAL6A SORCS3 TTF2 EPHX1 BACH2 VCAM1 HOOK1 COL18A1 CHDH GGT7 ZNF280B RHOXF1 GCC2 CALCOCO1 DNAH17 SMIM10L2B SYNE4 ASIC4 CBFA2T2 MYADML2 PHF21A PRKCH DDIT4L
EFNA1 AMER2 SLC26A11 IGDCC4 CPLX1 BCL2L2 HEATR4 GPRC5C TFPI2 CAMSAP3 AKAP12 YJEFN3 ACSM4 ADRA2A PEX5L LILRA3 DIP2A CCDC85C HSPA1A PGA4 ARHGAP10 TACSTD2 PKHD1 LPAR1 KRTAP5-4
DAB1 SCUBE1 MYOM1 CCR8 CD84 LAMP3 TREML2 FOXD3 PDLIM3 CNTNAP3 SORCS2 JMY GRHL3 COL1A1 ADHFE1 RGS6 ITPR1 TNC INPP4A WHRN CLCNKA KAT6A FRMD4B ADGRG7 DNM1
CYTH1 AFAP1L2 FZD9 DTX1 VSX2 OTUD6A NOXA1 NKAIN1 MYCBPAP CREB3L1 EPB41L5 SPTB STARD8 ZNF366 TBXT RAB5B CAPN8 RANBP2 SMIM17 RPS6KA2 MERTK TAS2R36 CDH23 FOSB KIAA1549
EPX RAD52 TIPE3 IL18RAP DNAI2 CLNK TMEM150B TMEM178A ADTRP UNC79 MFAP5 HLA-DQB2 SETBP1 CD93 DRC4 AMPD3 LYPD6B AMFR ATP13A4 FMNL2 KASH5 ADCY1 SRSF12 SIGLEC6 XIRP1
KCNMB1 RGS1 FNIP1 CFAP54 CLIP3 ITPKB JAG2 CLDN16 ERC1 ANGPTL2 CLIC6 CCDC73 UPK2 CBLN3 GLIS2 RADIL STRCP1 NEFH INO80D ICOSLG IYD LNX1 POU2AF3 GEM ZG16B
SYT17 TRPM2 NRCAM MOK CNNM4 FOXP4 PPFIA4 C1QTNF12 CREBRF NEURL1 PIPOX DENND5A RPH3AL GAL3ST1 TCP11L2 SPINK13 SSH1 CCDC191 LBH AMY1B B4GALNT3 ULK2 SPATA18 RAB37 NEK3
MAP3K9 NPR2 LDHAL6B RNF144A TOB1 KRTDAP SPRY2 LILRB5 LZTS1 MICALL2 ZP3 SULT1C4 CTC1 GDNF S1PR1 NYNRIN NAV2 DLL1 PRDM11 GPR18 PER3 EPHB1 BNIPL NIPAL1 IGF1
ADGRG2 PGGHG LRIG1 PERP SHANK2 DSCAML1 DNAH6 EZH1 CGNL1 COX6B2 KCNH3 AKT3 FAM156B NPTX1 TCF7 COL11A2 BMP4 TREM1 VASH1 SEMA4C ADCY2 SLC2A3 NTN5 NPR3 TERT
SYCP2 SPIRE1 HHEX THSD4 M1AP MST1 IRGM RNF112 NLGN2 BTAF1 KLF6 UST SPNS1 SERPINF2 HYPK MS4A14 GTSF1 ALK FOXN3 VSIG1 MUC15 NOS1AP MAML2 ADAMDEC1 DRC7
NOS1 DSC3 RBFOX3 AGBL2 CLMN RNF169 EEIG1 CEP85L GPR183 BAG3 MMP25 INTS3 TAS2R30 DLG5 KSR1 PTPRS SOX9 TMPPE KLF4 LAMB1 TMEM86A ZDHHC1 SNX29P2 GAS7 LRRC8B
MAST4 RNF183 EBF1 BHLHE40 SPRED3 BCL2L10 SCTR CDH22 GALNT9 PARM1 SUSD6 FFAR1 PGLYRP4 RASSF4 VAV3 PIK3R5 DOP1B ZMYND12 SYNM TNFRSF11B ARID1B KCND1 SOFU1 FRMPD1 SLC2A14
TWSG1 TP53I11 DUSP1 YPEL4 CELSR3 LRP11 ARL4C STUM POPDC3 CEACAM19 MYH3 UGT2B10 C1QTNF4 NT5E ARHGEF33 RNF168 SERPINA9 ARHGAP39 CHRNA6 KNDC1 RGS12 GPRIN3 PTK2B LILRB1 FAM24B
MAP1LC3B2 TNFSF12-TNFSF13 PRLR CDHR1 PIK3IP1 NNT C1QTNF6 CAPN12 SCN3B C1QTNF1 OR5H8 CAMK2B IL7R VSIG10 MYO15A ARHGAP17 DUOX1 KLK1 GLB1L2 EHBP1 PAIP2B SMARCA2 CD22 ZNF334 ARMC9
GRAMD1C TRIM29 PGLYRP3 ABCA5 NEUROG3 PPP1R3E B3GNT7 MRC2 SPDYE4 FAM24A BAIAP2 OR5K3 ZRANB1 TDRD12 PTGER4 KCNC4 N4BP2L1 CACNA2D1 NOD2 WIF1 CECR2 C2CD2 OLFML2A PPM1L LHFPL6
LILRA1 TAS2R20 HGSNAT IFT172 FAM193A ARMCX1 CUX2 MYOZ1 ATRNL1 TNFRSF10C NOVA2 WSB1 F8A2 ARHGAP40 FRMPD2 AMIGO1 MYH7B NUAK2 ARL10 SCML2 CDC42EP4 UAP1L1 HSD17B1 KLRD1 NOMO3
CALD1 MYLIP CRTAM GPR157 ACCS SLC23A1 ADGRD1 ST8SIA1 SEMA4G ETV6 PYY DSC2 POM121L2 NOTUM GALC RASGEF1B CSRNP3 GBE1 CRYBG1 LIMS2 CPEB1 VPS13A HTR1D SIRPG LMLN
AK7 CTSF DDB2 CNMD VWA5B1 LILRA6 CHL1 NFATC2 EPHX2 TAS2R43 EEF2K GLB1L3 HTR2B NR4A2 GPR152 AP3B2 UGT2B15 CARD14 PCDH8 FABP3 SLC29A4 LPP MYO5B CSRP2 GABRQ
OR2V1 ZNF679 ARID3C KRTAP5-7 CREB5 KEL SLC12A7 BANK1 CILP2 PLAU MARCO CCDC74A LIPC FMNL3 DSTYK PHYHD1 RNF39 MYLK3 SMG6 PTGFRN SRGAP1 YPEL3 SPATA31D1 SYN1 FYN
CXCL16 CDH3 NOMO1 RIMS1 MTSS2 TMEM200A CA4 ARHGEF7 ARMCX4 SHROOM2 TMPRSS9 FGR PGBD5 BAIAP2L1 EEF2KMT FHL1 ANKRD50 PTPN13 CFP AVPR2 SPINT1 IGSF3 NID1 PKDREJ LCP2
EIF4A1 PDE9A MSH5 GARIN1B ARHGAP20 LAYN FAM3B FNDC9 BCAS1 SLC47A2 TRIB2 FSCN2 CERCAM GPR150 RAP1GAP SMIM10 TGFB1I1 BTBD8 MUC3B ABCC3 IL18BP NOTCH1 RABL2A TTC21A VLDLR
VANGL2 CEACAM16 ZNF280C HBP1 BEX2 LRRN1 TAS2R31 RNASEL NTNG1 GYPB HACE1 LYPD5 ZSCAN18 NKTR RBL2 HEYL ABHD6 DDX3Y GPRC5B N4BP2 HSPG2 STARD9 TMEM59L ARHGEF4 ATXN7L2
CACNA1E GIPC3 SAMSN1 HUNK IRS2 CD109 CA14 CCDC30 FOXO1 ZSWIM8 CASQ1 CHRNA3 PYGL CACNG8 SEZ6L2 AMY1A VWF CHKB ATXN2 HMGA2 TRIM50 THBS3 TMEM240 ITGAX NHLRC1
CACNA1D EVL GYPE AFF3 ZFP92 MAPKBP1 STRA8 JHY PIGL FNBP4 CHST5 SORCS1 LRFN1 SYDE2 MRNIP FBXL20 STRIP2 IL13 ZFYVE28 PRF1 ZSCAN4 CYTH3 BEX1 CLCN4 PDE8A
CXCR4 TREML4 PPARGC1B SMIM3 LAMA1 ULBP2 FOS UGT2B17 SLC17A7 COG1 CRY1 ATP1B2 NNAT SLC12A2 MYT1 ASIC1 F8A3 SLC47A1 DEFB4A ENTHD1 TMPRSS3 JADE3 LPAR2 MYCL WDR35
AARD ZC3HAV1L SDC2 BCAT1 TMPRSS2 ZNF735 PLXDC1 CCDC74B SIGLEC1 TAS2R19 PARVA TTLL3 MPV17L AGO4 GALNT11 FGF17 EXTL1 ABCB6 CHST6 CD33 WNT2B NR2C2 DNAAF8 CCL22 NR5A2
TULP2 IQCK NR2F2 STAB2 SMIM10L2A CEP152 RNF224 TCF7L1 AMOT VWA2 PITPNM2 RBM33 KRT16 WBP1 LTB4R2 FLNC DMPK PHF21B JPH2 WNT2 ENOX1 RFLNB TAMALIN MYO18B UNC13A
GSE1 DENND2C NLGN4X BLK ATP6V0C PSD3 VMAC TLCD3B UVSSA SLC66A3 MYBPH RIMKLB INPP5F A4GALT LAD1 BMAL1 HPX SPACA3 SGSM1 TULP3 SYN2 AIRE INSR AKAP13 FHIP1A
FBXL2 MMP14 SLC40A1 APOE DYNC1LI2 TAS2R46 PPARA SLC23A2 SLC6A6 PLK2 SULT1A2 DDX43 IFITM10 RARRES2 TGM5 DNASE1L3 MYO1E PTPRF CD244 LRCH1 PIWIL2 SYNJ1 CFAP221 EEF1A2 FOXJ2
NPHP3 TTBK2 MAPK10 DLC1 TAGLN DMXL2 ZNF362 PXDC1 OTUD3 C1QA AFAP1L1 LAMC2 CACNA2D2 ASIC3 PCDH15 TTC17 ANKH HLA-DRB4 SYNPO2L KIF5C TNFRSF10B GH2 MEGF6 F8A1 CLYBL
NETO1 OR6S1 UGT2B11 ADCY7 FAM184B LAMB3 JPH4 GJB2 SECTM1 DEFB4B UGT2B4 DLEC1 GP6 FBF1 ICOS COL5A3 ADSS1 MS4A15 SYNGR1 ZCCHC24 FAM156A SYNPO PAPPA HLA-DRB1 ASCL1
NKPD1 CTTNBP2 LILRA4 GSTM5 TEC MID2 CSPG4 MIDEAS COL5A1 TXNRD3 ZNF506 BAALC ANO6 WBP2NL DTX3 GATA3 NCF2 GHRHR IL18R1 TBXA2R PCSK4 HSD17B14 EFEMP1 SHE POLR2F
PER1 TNXB PLEKHG3 DCT SLC43A2 HLA-DRB3 HLA-DQA2 HAPLN2 SARDH PDK4 SHC2 MSRB3 UBAP1L WSCD1 ULBP1 DBNDD1 CLCN1 MASP2 MTUS1 GRIN2D ARHGEF17 MYRFL CADM3 KCNG2 CYP11A1
ACRBP PRNP CDC42BPB ZDHHC23 JAG1 DCST2 SULT1B1 AJAP1 CPPED1 TMCC2 RGS20 PM20D2 RAB32 TRIM47 RORA KCNJ14 PCDHGB7 CEP68 HLA-DQB1 IL1R2 PIGZ ARHGAP21 TARBP1 RNF38 CIITA
GPRASP1 PLAGL1 SLFNL1 ZEB2 TET2 RASD1 DNMBP CACNG6 FRMPD2B TRIM58 MAP7 PWP2 TRIO PHKA1 WNT8B FRAS1 KLF12 NPAS2 MMEL1 DSG4 CLEC16A DUOXA1 DAPK1 PNPLA3 SIGLECL1
NGFR TSSK3 PTPN20 ABCA3 SPTAN1 TRPV6 DTX4 L3MBTL1 PMEPA1 HEY1 THNSL2 SLC25A34 HLA-DQA1 JUN PSD2 LIF CNN3 ABCA12 MGAT3 ADAM11 BRICD5 ADCY4 TRAF6 BEND3 GPAT2
HECW2 TTC7B SLC9A2 PLEKHA5 CYP4F3 SLC35E2B KLF11 RHOV LILRB2 LRRC25 SLC41A1 ANKEF1 GALNT14 CELSR1 AK1 F3 GATAD2B ADAMTSL2 KIF3A TUT4 FRG2B TP53INP2 KCTD19 MST1L KLHL24
CNTNAP3B IL2RB PCYOX1 TPP1 AIFM3 ITGB3 GGN DRC11 OSBPL7 DRD4 BSN RABL2B MYO1B GSTM3 PLCD3 FSD2 PAQR8 TOGARAM1 MFAP4 BRD3 VWA5B2 TACC1 DSG2 PRAM1 LRP12
SLC24A4 FAM174B SLC12A6 MAG PTPN3 SLC34A3 PTCH2 GPM6A TSC22D3 NDRG1 ETV3L ARTN AQP7 GPR141 ALPK2 PMEL APLP1 TM4SF1 ESYT2 HS3ST6 CCDC154 UGT2B7 MST1R SLC6A4 BACE1
NYX TNFSF12 NMS KCNK10 CCDC33 SGSM2 SULT1A3 BEX4 GPSM1 EOMES ZNF722 ZNF827 TNFRSF11A FAM229A TRAF5 SORL1 LRIG3 COLEC11 OBSCN CPEB2 MYO15B BCL9L WFDC5 GRID2 CXCL2
PDE6G ADGRV1 CABYR CLCN7 CD226 FOXO3 P3H2 F2RL3 VSTM4 KCNMA1 COL13A1 GSTM2 SLC35E2A SPART AQP7P3 RARG NLGN3 RNF207 NIPAL4 TMEM63C CAPN2 KBTBD11 TCF7L2 ITGAM NDRG4
NRG2 PXT1 ANGEL1 WDR27 OTP CFTR PHYHIP ALDH3B1 RALGPS1 CSH1 TENM2 ITIH1 DOK6 FURIN SMOC1 DOCK9 KSR2 FMOD FAM81A CD40LG GCSAM CDH4 KRTAP5-8 CFAP57 BBS1
PLAAT5 TAS1R3 RAB29 ATXN7L1 IL9R EDNRA OTUD7A LZTS3 SMARCA1 CCN1 SH3PXD2B SYPL2 HIPK3 RHPN1 CHRM4 YLPM1 SULT1A1 SUN1 SIRPD TNS1 UBASH3A HLA-DRB5 PROM1 SNX29 ASTL
ITPK1 FARP1 POU2F3 MNMIP1 STRC CD4 BHLHE23 MTR EPB41L1 GIMAP8 IRAG1 CASP1 TACR1 TEKT4 CLDN19 RTEL1 TMEM131L EGR1 SETD7 EIF1AY PTPDC1 SLC9A3 ACVR1C ABCA4 PGA5
IVL SLC7A3 SLC49A4 FAM86B1 ARC TSPAN2 STK32B DNAH7 CDK20 PPL HSPA1B NMNAT2 GAB3 TMEM37 SOX13 MAL HCRTR1 SLC22A23 PSTPIP2 RGS11 SERTAD2 RAB11FIP4 CACNG4 PLBD1 SAMD10
DLGAP4 TGFB2 FSTL3 INO80B DIP2C NR1I2 LPIN3 NGEF FNDC4 CLEC4G CSRNP1 SH2D4B NOTCH2 AMY2A SPAG8 SIGLEC24P IL13RA1 IL11RA TMEM131 HCK ECHDC2 CXCL3 ZNF486 MCTP1 PDGFA
RAMP1 DENND3 CAMK2N1 DCBLD2 SLC10A2 TBC1D4 TAS2R45 GPA33 SIGLEC14 SYT2 ARHGAP26 RASAL1 EPHB4 HIPK1 NIM1K AHRR CNTFR ANKK1 ACHE GARRE1 CTNND2 NAPB DDX47 STOX2 STK36
DDO TINCR PDLIM4 UBE4A RAB38 NIPSNAP3B HECW1 RIPK4 OR5H1 ENTPD3 RIN2 ACVR2B USP9Y CAMK1G CLGN DNAJA4 GASK1A DMRT1 LEPR SYT12 ULBP3 CFAP70 PYY3 HTR6 TTC34
ALDH7A1 NELL2 TSPAN12 ASB9 UBE2QL1 ADAM28 ITGA1 CDHR4 KLK4 TENM3 FAXDC2 CRYAB NMT2 KLHL21 DNALI1 SELENON FAM241B SULF1 AMY1C SNCAIP MTMR11 DKK4 TMEM266 SPSB1 DNAH1
PDE6B GIMAP5 LRRC3 PRSS51 PLN CACNA1G TBKBP1 GYPA KRTAP5-2 TMEM269 BTBD19 MLF1 TCTN2 FOXP1 ZNF423 S100A3 MMRN2 MAP3K14 PRCD NEXMIF C1S NPC1L1 GATD3 RS1 KLF5
TERB1 PRSS53 FOXN1 REEP1 SMC1B NRG3 EDA2R SALL4 ITPR3 AZIN2 GPR179 WT1 CCL20 DUSP8 IGSF21 FRMD4A UBN2 SLC4A9 FBP2 TNFRSF25 SYT6 SRRM1 SLC25A29 SCARB1 EPG5
NRXN3 CTSW CMTM4 TRPV5 HSF4 IGFBP3 MPP4 PPP1R14C FBXO27 CSH2 GPATCH2L GDF7 PRKAB2 DNAJB13 NCS1 FAM110B RAB6B SGPP1 SLC45A3 AOC2 CPT1B ATP1A4 EHD3 STX1B PHC1
BIRC7 NR1D2 PILRB L1CAM LINGO1 PLIN4 RCOR1 PLEC PHEX ZMAT1 LDHC ZKSCAN8 MAPK8IP3 FBLN1 CXCL1 TIAM2 ZMYM3 RAVER2 CLCNKB CABP4 GRIK4 LAMA3 SCARF2 CNTNAP3C SLC22A7
ARHGAP24 PDE1C COL4A5 CSHL1 PRKCA TP53INP1 PLA2G2C CSF3 RTL6 JMJD7-PLA2G4B MSANTD1 LENG8 FRG2C SYT9 GATA4 MTARC2 ZNF121 GAL3ST4 ZMIZ1 SAMD3 ATP4A UTY MORC3 SSTR2 PLAC9
DCDC2B PINK1 PIP5KL1 VCL PRRT2 ZBTB43 RICTOR ACTA2 ZYG11A SLC2A9 KLHL6 CDH18 MAN2A2 TRMT9B CHRNB4 PIK3CD PLEKHM3 ADAM12 WDR44 PHOSPHO1 CHI3L1 RPS4X DEXI TMEM114 GOLIM4
PITPNC1 GH1 HAVCR2 APOD VWCE IL17RB TPCN1 EEPD1 OTULINL VSTM2L FANK1 MYO7B TNFRSF10D PLPP2 SPATA3 THBS2 DICER1 FAM227A TSPEAR SNAI1 NLGN4Y SEMA6C OR5H15 PPP1R15A SEC31B
NSD3 FAM171A1 NOMO2 OR5H2 SULT1C3 HYAL4 TTC24 PTGS2 PLAG1 UBXN7 ANK1 IGF2BP3 BDKRB2 TAS2R33 LILRA2 DHDH CD209 ZDHHC14 IL36G GSTM1 HMCN2 SCN11A ALS2CL CKM MYCLP1
TMEM63A TNFRSF10A MAP1LC3B UPB1 PAH CD6 DNAH10 TNFRSF9 SYNPO2 MUC3A ZBTB4 SMO MAST3 MID1 TMOD1 HRNR PLA2G4C STX3 SAMD12 ELFN2 LY6G5B ANO3 ROR1 AK8 GPR153
ONECUT2 PLCL2 KDM5D AQP7B IL6ST ITIH2 PAN2 NPTXR NOL4L ALAS2 TMPRSS11B FLT3 ZC2HC1B OVGP1 DKK3 XKR4 ELAVL3 RGS2 CAV1 ZNF853 DMGDH MDC1 MYRF LOXL3 CACNA1F
CDH11 GUCY1B1 IL12RB2 IKZF2 CASKIN1 PAPLN EGFR TLR5 RBM20 PCSK5 RIPOR1 KCNN2 HAMP TIPARP TENT5A TNXA NMRK2 CNOT12 WNT11 TTC39C ZKSCAN1 ACKR3 SLC32A1 PEX6 TNFRSF19
HMX3 DDR2 CYP7B1 CYRIA FGFR1 PIEZO2 SRCIN1 ST3GAL6 UMODL1 MMP15 COL7A1 SIRPB1 ABLIM2 ABCA1 DNAAF9 RHOB TBX6 PLA2G4E NRN1 SEZ6 UNC13C LTBP1 MTURN VAMP2 HTRA3
FAM86B2 ASB4 NRARP CYP27A1 RSKR PON3 AUTS2 CYBRD1 TTYH2 TMSB4X SULT1A4

Study: PMC9092267
